GO term: aflatoxin biosynthetic process
Species: Aspergillus nidulans FGSC A4
Database: Gene Ontology annotations
Description: The chemical reactions and pathways resulting in the formation of aflatoxin, a fungal metabolite found as a contaminant in moldy grains that induces liver cancer. Aflatoxin induces a G to T transversion at codon 249 of p53, leading to its inactivation. Aflatoxin is converted to a chemical carcinogen by P450.
Identifier: GO:0045122
Synonyms: aflatoxin anabolism; aflatoxin biosynthesis; aflatoxin formation; aflatoxin synthesis
Parent terms: is a acetate metabolic process; is a mycotoxin biosynthetic process; is a aflatoxin metabolic process
Aspect: biological process
Evidence codes: IEA electronic annotation

Genes annotated directly: involved in, IEA (4):
aflR, ANIA_07072, ANIA_08645, mdpE
